# pyruvate carboxylase deficiency disease

Organism: Homo sapiens
Source: GenCC gene-disease validity submissions

Genes (1):
- PC (pyruvate carboxylase): strong (autosomal recessive, Labcorp Genetics (formerly Invitae)) PMID:12112657 PMID:19306334; definitive (autosomal recessive, Myriad Women's Health); definitive (autosomal recessive, G2P) PMID:9585002 PMID:9585612; strong (autosomal recessive, PanelApp Australia) PMID:9585612 PMID:12112657; 1 more

Identifier: MONDO:0009949
